Disease: uterine corpus endometrial carcinoma
Species: Saccharomyces cerevisiae S288C
Database: Alliance of Genome Resources disease annotations
Description: A uterine corpus cancer that is derives from the inner lining of the uterus.
Identifier: DOID:0050939
Parent terms: is a endometrial carcinoma; is a uterine corpus cancer
Evidence codes: IMP mutant phenotype; ISS sequence or structural similarity

Associated genes (1):
- HSH155 (U2 snRNP complex subunit HSH155): implicated, IMP PMID:32320410; ISS based on SF3B1 (Hsa) PMID:32320410
